Organism: Homo sapiens
Source: miEAA, Cellular miRNAome Highly expressed mature

microRNAs (11):
hsa-miR-30a-5p hsa-miR-92a-3p hsa-miR-22-3p hsa-miR-100-5p hsa-miR-222-3p hsa-let-7f-5p hsa-miR-143-3p hsa-let-7a-5p hsa-miR-181a-5p hsa-let-7i-5p hsa-miR-21-5p

microRNA set: Highly expressed in Mesenchymal stem cell derived bone marrow
